Organism: Homo sapiens
Source: Gene Ontology annotations
Aspect: biological process
Evidence codes: IBA biological aspect of ancestor; IDA direct assay; IEA electronic annotation; IMP mutant phenotype; ISS sequence or structural similarity

Genes annotated directly (13):
- STMN1 (stathmin 1): involved in, IMP PMID:12860982; IEA; IBA
- MAP1S (microtubule associated protein 1S): involved in, IEA
- SKA3 (spindle and kinetochore associated complex subunit 3): involved in, IDA PMID:19289083
- MAPT (microtubule associated protein tau): involved in, IMP (occurs in axon initial segment) PMID:27356871
- SKA2 (spindle and kinetochore associated complex subunit 2): involved in, IDA PMID:19289083
- GAS2L1 (growth arrest specific 2 like 1): involved in, IMP PMID:24706950; IBA
- MAPRE3 (microtubule associated protein RP/EB family member 3): involved in, IBA
- SKA1 (spindle and kinetochore associated complex subunit 1): involved in, IDA PMID:19289083; IBA
- CLASP2 (cytoplasmic linker associated protein 2): involved in, IMP PMID:11290329; IEA
- MAPRE1 (microtubule associated protein RP/EB family member 1): involved in, IBA
- GAS2L2 (growth arrest specific 2 like 2): involved in, IMP PMID:24706950; IBA
- MAPRE2 (microtubule associated protein RP/EB family member 2): involved in, IBA; IEA
- CDKL5 (cyclin dependent kinase like 5): involved in, ISS

Genes annotated directly: involved in, IEA; IBA (4):
STMN3, STMND1, STMN2, STMN4

Further genes annotated to more specific terms (77):
- HAUS8 (HAUS augmin like complex subunit 8)
- SPEF1 (sperm flagellar and cilia associated 1)
- CKAP5 (cytoskeleton associated protein 5)
- SLAIN2 (SLAIN family member 2)
- CIB1 (calcium and integrin binding 1)
- EML2 (EMAP like 2)
- MAP1A (microtubule associated protein 1A)
- PRUNE1 (prune exopolyphosphatase 1)
- TPX2 (TPX2 microtubule nucleation factor)
- NUMA1 (nuclear mitotic apparatus protein 1)
- PDE4DIP (phosphodiesterase 4D interacting protein)
- HSPA1B (heat shock protein family A (Hsp70) member 1B)
- GBA2 (glucosylceramidase beta 2)
- HDAC6 (histone deacetylase 6)
- CAV3 (caveolin 3)
- MAP2 (microtubule associated protein 2)
- CDH5 (cadherin 5)
- FKBP4 (FKBP prolyl isomerase 4)
- TUBB4A (tubulin beta 4A class IVa)
- HSPA1A (heat shock protein family A (Hsp70) member 1A)
- ARHGEF2 (Rho/Rac guanine nucleotide exchange factor 2)
- HAUS2 (HAUS augmin like complex subunit 2)
- AKAP9 (A-kinase anchoring protein 9)
- ARL2 (ARF like GTPase 2)
- SNCA (synuclein alpha)
- HDGFL3 (HDGF like 3)
- MAP1B (microtubule associated protein 1B)
- TRPV4 (transient receptor potential cation channel subfamily V member 4)
- MECP2 (methyl-CpG binding protein 2)
- DYRK1A (dual specificity tyrosine phosphorylation regulated kinase 1A)
- CKAP2 (cytoskeleton associated protein 2)
- ATXN7 (ataxin 7)
- PAK1 (p21 (RAC1) activated kinase 1)
- TRIM54 (tripartite motif containing 54)
- TOGARAM1 (TOG array regulator of axonemal microtubules 1)
- APC2 (APC regulator of Wnt signaling pathway 2)
- CLIP1 (CAP-Gly domain containing linker protein 1)
- ANKRD53 (ankyrin repeat domain 53)
- FGF13 (fibroblast growth factor 13)
- HAUS5 (HAUS augmin like complex subunit 5)
- DCTN1 (dynactin subunit 1)
- HAUS4 (HAUS augmin like complex subunit 4)
- KATNB1 (katanin regulatory subunit B1)
- INPP5J (inositol polyphosphate-5-phosphatase J)
- CDK5RAP2 (CDK5 regulatory subunit associated protein 2)
- PPP2CA (protein phosphatase 2 catalytic subunit alpha)
- NAV3 (neuron navigator 3)
- KIF21A (kinesin family member 21A)
- TAOK1 (TAO kinase 1)
- APC (APC regulator of Wnt signaling pathway)
- HAUS7 (HAUS augmin like complex subunit 7)
- HAUS6 (HAUS augmin like complex subunit 6)
- NME7 (NME/NM23 family member 7)
- OCLN (occludin)
- TTBK2 (tau tubulin kinase 2)
- SLAIN1 (SLAIN family member 1)
- TBCD (tubulin folding cofactor D)
- AURKB (aurora kinase B)
- PSRC1 (proline and serine rich coiled-coil 1)
- CAMSAP3 (calmodulin regulated spectrin associated protein family member 3)
- HAUS3 (HAUS augmin like complex subunit 3)
- DRG1 (developmentally regulated GTP binding protein 1)
- ARHGEF7 (Rho guanine nucleotide exchange factor 7)
- BMERB1 (bMERB domain containing 1)
- HAUS1 (HAUS augmin like complex subunit 1)
- SPAST (spastin)
- CLASP1 (cytoplasmic linker associated protein 1)
- CAMSAP2 (calmodulin regulated spectrin associated protein family member 2)
- ABL1 (ABL proto-oncogene 1, non-receptor tyrosine kinase)
- CAMSAP1 (calmodulin regulated spectrin associated protein 1)
- PPP2CB (protein phosphatase 2 catalytic subunit beta)
- CDK5R1 (cyclin dependent kinase 5 regulatory subunit 1)
- RPS3 (ribosomal protein S3)
- CLIP3 (CAP-Gly domain containing linker protein 3)
- GIT1 (GIT ArfGAP 1)
- FES (FES proto-oncogene, tyrosine kinase)
- MID1IP1 (MID1 interacting protein 1)

GO term: regulation of microtubule polymerization or depolymerization
Any process that modulates the frequency, rate or extent of microtubule polymerization or depolymerization by the addition or removal of tubulin heterodimers from a microtubule.
Identifier: GO:0031110
Parent terms: is a regulation of microtubule cytoskeleton organization
Regulates: regulates microtubule polymerization or depolymerization
Child terms with annotated genes: negative regulation of microtubule polymerization or depolymerization (37); positive regulation of microtubule polymerization or depolymerization (35); regulation of microtubule polymerization (61); regulation of microtubule depolymerization (31)
